Organism: Drosophila melanogaster
Source: FlyEnrichr library GO Biological Process 2018
Set type: genes annotated to a Gene Ontology biological process

Genes (25):
Dredd, grim, ntc, Cul3, MED24, Mdh2, Cyt-c-p, Coa8, hid, p53, klhl10, Prx4, Drice, rpr, RnrS, lok, IFT57, Roc1b, Dronc, RnrL, Fadd, Cyt-c-d, eIF3m, Dark, IKKepsilon

Gene list: positive regulation of cysteine-type endopeptidase activity involved in apoptotic process (GO:0043280)
